# PD135198

Organism: Homo sapiens
Source: Probes & Drugs

Targets (4):
- JAK1 (Janus kinase 1): covalent; biochemical pActivity 6.52
- JAK2 (Janus kinase 2): covalent; biochemical pActivity 5.73
- JAK3 (Janus kinase 3): covalent; biochemical pActivity 6.86
- TYK2 (tyrosine kinase 2): covalent; biochemical pActivity 5.34
